multiple endocrine neoplasia
Rattus norvegicus, Rat Genome Database disease ontology annotations

A syndrome that is characterized by tumors in at least two endocrine glands.

Identifier: DOID:3125
Synonyms: ENDOCRINE NEOPLASIA; familial endocrine adenomatoses; familial endocrine adenomatosis; multiple endocrine adenomatoses; multiple endocrine adenomatosis; multiple endocrine adenopathies
Parent terms: is a Multiple Primary Neoplasms; is a Hereditary Neoplastic Syndromes; is a Endocrine Gland Neoplasms
Child terms with annotated genes: multiple endocrine neoplasia type 2A (6); multiple endocrine neoplasia type 4 (1); multiple endocrine neoplasia type 2B (1); multiple endocrine neoplasia type 1 (6)
Evidence codes: IAGP association of genotype and phenotype; IEP expression pattern; ISO sequence orthology

Genes annotated directly (7):
- Stk11 (serine/threonine kinase 11): ISO from ClinVar PMID:25741868
- Cdkn1b (cyclin-dependent kinase inhibitor 1B): IAGP PMID:12036912; IAGP PMID:17030811 | susceptibility, IAGP PMID:17030811
- Ghsr (growth hormone secretagogue receptor): IEP PMID:26512025
- Cdkn1b<we>: IAGP PMID:12036912; IAGP PMID:17030811
- Men1 (menin 1): ISO from ClinVar PMID:10090472
- Ret (ret proto-oncogene): ISO from ClinVar PMID:10235148; ISO from ClinVar PMID:10980580; ISO from CTD PMID:17664273
- Ghrl (ghrelin and obestatin prepropeptide): IEP PMID:26512025

Further genes annotated to more specific terms (8):
Plcg1, Ntrk1, Sdha, Cdc73, Prlr, Fgf2, Esr2, Alk
